phosphatidylinositol-4,5-bisphosphate binding
Candida albicans SC5314, Gene Ontology annotations

Binding to phosphatidylinositol-4,5-bisphosphate, a derivative of phosphatidylinositol in which the inositol ring is phosphorylated at the 4' and 5' positions.

Identifier: GO:0005546
Synonyms: 1-phosphatidyl-1D-myo-inositol 4,5-bisphosphate binding; phosphatidylinositol 4,5-bisphosphate binding; PtdIns(4,5)P2 binding
Parent terms: is a phosphatidylinositol phosphate binding; is a phosphatidylinositol bisphosphate binding
Aspect: molecular function
Evidence codes: IBA biological aspect of ancestor; IDA direct assay; IEA electronic annotation

Genes annotated directly (6):
- BEM3 (Bem3p): enables, IDA PMID:23943876
- CAALFM_C100920WA (uncharacterized protein): enables, IEA
- CAALFM_C112430WA (uncharacterized protein): enables, IBA
- CAALFM_C400590CA (uncharacterized protein): enables, IBA
- ENT2: enables, IEA
- SEC3 (GTP-Rho binding exocyst subunit): enables, IBA
